Endoderm cells, Root
Arabidopsis thaliana, singleCellBase

Subtypes: Meristem (young) endodermis_cortex
Papers: Spatiotemporal Developmental Trajectories in the Arabidopsis Root Revealed Using High-Throughput Single-Cell RNA Sequencing | Single-Cell RNA Sequencing Resolves Molecular Relationships Among Individual Plant Cells
Tissue: Root

Markers, PMID 30913408 (6):
- AT2G48130 (Bifunctional inhibitor/lipid-transfer protein/seed storage 2S albumin superfamily protein)
- AT3G22620 (Bifunctional inhibitor/lipid-transfer protein/seed storage 2S albumin superfamily protein)
- AT1G61590 (Protein kinase superfamily protein)
- TBL30 (trichome birefringence-like protein (DUF828))
- AT1G44970 (Peroxidase superfamily protein)
- RCI3 (Peroxidase superfamily protein)

Markers, PMID 30718350 (9):
PER64, CASP3, AT4G17215, AT1G61590, AT2G48130, CASP2, AT4G02090, AT2G21100, CASP4

Markers, PMID 30718350 (8):
AT1G44970, AT1G62500, AT2G14900, AT2G15560, AT5G45200, AT5G45210, BHLH103, LAC3
